Disease: focal dystonia
Species: Mus musculus
Database: Alliance of Genome Resources disease annotations
Description: A dystonia that is localized to a specific part of the body.
Identifier: DOID:0050836
Synonyms: focal dystonias; focal dystonia, task-specific; FTSD; Musician's Dystonia; occupational cramp; occupational dystonia
Parent terms: is a dystonia
Child terms with annotated genes: cervical dystonia (1); dystonia 24 (1); X-linked dystonia-parkinsonism (1); blepharospasm (2)
Evidence codes: TAS traceable author statement

Associated genes (1):
- Tor1a (torsin family 1, member A (torsin A)): implicated, TAS (Tor1a<tm1Calak>) PMID:27168150

Further genes annotated to more specific terms (5):
Ano3, Drd5, Fbxo7, H2-Ab1, Taf1
